H2A-H2B histone complex chaperone activity
Macaca mulatta, Gene Ontology annotations

A histone chaperone that carries a H2A-H2B histone complex.

Identifier: GO:0000511
Synonyms: H2A-H2B histone carrier activity
Parent terms: is a histone chaperone activity
Aspect: molecular function
Evidence codes: IBA biological aspect of ancestor; IEA electronic annotation

Genes annotated directly (2):
- HIRIP3 (HIRA interacting protein 3): enables, IEA
- SUPT16H (SPT16 homolog, facilitates chromatin remodeling subunit): contributes to, IBA | enables, IEA
